Graves' disease
Homo sapiens, Rat Genome Database disease ontology annotations

An autoimmune disease of endocrine system that involves production of excessive amount of thyroid hormones, located in thyroid gland.

Identifier: DOID:12361
Synonyms: autoimmune hyperthyroidism; Basedow's disease; Basedow disease; Basedows disease; exophthalmic goiter; exophthalmic goiters
Parent terms: is a autoimmune disease of endocrine system; is a goiter; is a hyperthyroidism; is a orbital disease
Child terms with annotated genes: Graves ophthalmopathy (22)
Evidence codes: EXP inferred from experiment; IAGP association of genotype and phenotype; IDA direct assay; IEA electronic annotation; IEP expression pattern; IMP mutant phenotype; ISO sequence orthology

Genes annotated directly (66):
- CTLA4 (cytotoxic T-lymphocyte associated protein 4): EXP from CTD PMID:19731979; IAGP PMID:10369864; IAGP PMID:9672157 | susceptibility, IAGP PMID:10404810; IAGP PMID:12780750; IAGP PMID:14986169; 2 more
- TSHB (thyroid stimulating hormone subunit beta): EXP from CTD PMID:33132244
- LTA (lymphotoxin alpha): IAGP PMID:1346144
- ESR2 (estrogen receptor 2): susceptibility, IAGP PMID:17941906
- IGF1 (insulin like growth factor 1): IEP PMID:9857239
- PDCD1 (programmed cell death 1): EXP from CTD PMID:33132244
- COL4A1 (collagen type IV alpha 1 chain): IAGP from ClinVar PMID:25741868
- TNFSF8 (TNF superfamily member 8): EXP from CTD PMID:16372246
- IFNG (interferon gamma): EXP from CTD PMID:33132244; IEP PMID:2125901; ISO PMID:15544617 | susceptibility, IAGP PMID:16970687; IAGP PMID:9848715 | treatment, IAGP PMID:15068623
- FKBP1B (FKBP prolyl isomerase 1B): IAGP PMID:15497458
- MTHFR (methylenetetrahydrofolate reductase): susceptibility, IAGP PMID:20941748
- IFIH1 (interferon induced with helicase C domain 1): EXP from CTD PMID:17535987
- ICAM1 (intercellular adhesion molecule 1): IEP PMID:12357047 | onset, IAGP PMID:14557478
- FAS (Fas cell surface death receptor): IEP PMID:11422195
- RSPO4 (R-spondin 4): IAGP from ClinVar PMID:25741868
- TG (thyroglobulin): EXP from CTD PMID:33132244; IAGP PMID:22662162; IDA PMID:14636875; 1 more | treatment, IAGP PMID:17550957
- IGF1R (insulin like growth factor 1 receptor): IEP PMID:18832736
- ARID5B (AT-rich interaction domain 5B): EXP from CTD PMID:22446963
- TNF (tumor necrosis factor): susceptibility, IAGP PMID:15219383; IAGP PMID:17348243; IAGP PMID:19732761
- VDR (vitamin D receptor): IAGP PMID:11134121; IAGP PMID:16100768; IAGP PMID:16279845; 2 more
- STAT6 (signal transducer and activator of transcription 6): ISO PMID:15117875
- C4A (complement C4A (Chido/Rodgers blood group)): IAGP PMID:21943165
- ADIPOQ (adiponectin, C1Q and collagen domain containing): IEP PMID:20583542 | severity, IEP PMID:18997483
- HLA-DQB1 (major histocompatibility complex, class II, DQ beta 1): susceptibility, IAGP PMID:10468909; IAGP PMID:11272094
- VEGFA (vascular endothelial growth factor A): IAGP PMID:22771446
- IL1B (interleukin 1 beta): IAGP PMID:16025481; IEP PMID:2674184
- CD40LG (CD40 ligand): treatment, IMP PMID:8875745
- IL23R (interleukin 23 receptor): susceptibility, IAGP PMID:18073300
- TNFRSF8 (TNF receptor superfamily member 8): EXP from CTD PMID:16372246
- TP53 (tumor protein p53): susceptibility, IAGP PMID:17980001
- FCRL3 (Fc receptor like 3): EXP from CTD PMID:21841780
- ENG (endoglin): IAGP from ClinVar PMID:17576681
- ITGB3 (integrin subunit beta 3): IEP PMID:23109646
- IL18 (interleukin 18): IEP PMID:12689659
- HLA-DRB3 (major histocompatibility complex, class II, DR beta 3): IAGP PMID:11678832
- CAT (catalase): treatment, IEP PMID:12919155
- B3GNT2 (UDP-GlcNAc:betaGal beta-1,3-N-acetylglucosaminyltransferase 2): EXP from CTD PMID:22446963
- TPO (thyroid peroxidase): EXP from CTD PMID:33132244
- IL4 (interleukin 4): EXP from CTD PMID:33132244
- IL2 (interleukin 2): IDA PMID:2279527
- GC (GC vitamin D binding protein): EXP from CTD PMID:12050214 | susceptibility, IAGP PMID:12050214; IAGP PMID:16868893
- CD4 (CD4 molecule): EXP from CTD PMID:33132244
- GSTP1 (glutathione S-transferase pi 1): susceptibility, IAGP PMID:17980001
- STAT4 (signal transducer and activator of transcription 4): ISO PMID:16195404
- TGFB1 (transforming growth factor beta 1): EXP from CTD PMID:33132244
- CYP1A1 (cytochrome P450 family 1 subfamily A member 1): IAGP PMID:19903800
- RNASET2 (ribonuclease T2): EXP from CTD PMID:21841780
- PTPN22 (protein tyrosine phosphatase non-receptor type 22): EXP from CTD PMID:21190368; IAGP PMID:15504986; IAGP PMID:18687223
- BTNL2 (butyrophilin like 2): onset, IAGP PMID:24684463
- ALPL (alkaline phosphatase, biomineralization associated): IAGP from ClinVar PMID:10332035
- ADRB2 (adrenoceptor beta 2): susceptibility, IAGP PMID:17143563
- HLA-DRB1 (major histocompatibility complex, class II, DR beta 1): susceptibility, IAGP PMID:11263477; IAGP PMID:15219383; IAGP PMID:21307958
- CD40 (CD40 molecule): IAGP PMID:12593727 | onset, IAGP PMID:18755875
- C4B (complement C4B (Chido/Rodgers blood group)): IAGP PMID:21943165
- IL10 (interleukin 10): IAGP PMID:19882211; IAGP PMID:21424183; IEP PMID:19250272
- TSHR (thyroid stimulating hormone receptor): EXP from CTD PMID:1955520; IAGP PMID:11887032; IAGP PMID:19244275; 5 more | treatment, IDA PMID:24518168
- IL3 (interleukin 3): IAGP PMID:20332709
- IL6 (interleukin 6): EXP from CTD PMID:16372246; IAGP PMID:21235536 | disease progression, IEP PMID:12818091
- IL6R (interleukin 6 receptor): EXP from CTD PMID:16372246 | disease progression, IEP PMID:12818091
- IL13 (interleukin 13): disease progression, IAGP PMID:21235536 | susceptibility, IAGP PMID:15483090
- HLA-B (major histocompatibility complex, class I, B): IAGP PMID:8894996 | onset, IAGP PMID:2401095 | susceptibility, IAGP PMID:12694583; IAGP PMID:23329888; IAGP PMID:8096501
- DNMT1 (DNA methyltransferase 1): treatment, IAGP PMID:23039890
- IL17A (interleukin 17A): EXP from CTD PMID:33132244 | susceptibility, IAGP PMID:22816799
- SERPINE1 (serpin family E member 1): IEP PMID:22385289 | treatment, IDA PMID:11980614
- HLA-DQA1 (major histocompatibility complex, class II, DQ alpha 1): susceptibility, IAGP PMID:8706297
- OGG1 (8-oxoguanine DNA glycosylase): IAGP PMID:21465496

Shown not to apply (12):
- CD40 : no association, IAGP PMID:15307939
- CTLA4 : no association, IAGP PMID:9861324
- ESR2 : no association, IAGP PMID:11180758
- ICAM1 : no association, IAGP PMID:17873320
- IL10 : no association, IAGP PMID:15497451
- IL18 : no association, IAGP PMID:16571086
- IL23R : no association, IAGP PMID:19021011
- LTA : no association, IAGP PMID:7928443
- PTPN22 : no association, IAGP PMID:17608818
- TG : no association, IAGP PMID:18656705
- TSHR : no association, IAGP PMID:21155717
- VDR : no association, IAGP PMID:11134121; IAGP PMID:16279845

Further genes annotated to more specific terms (8):
SCD CA1 CCL2 PTGS2 PPARG IL1RN IL1A KIF1A
